Gene set: FUOV1 OVARY TenPx16
Species: Homo sapiens
Database: Enrichr library CCLE Proteomics 2020
Set type: proteins with high abundance in a cell line or tissue by mass spectrometry
Resource: https://portals.broadinstitute.org/ccle

Genes (648):
AARSD1 AASDHPPT AATF ABCB4 ABHD15 ABRAXAS1 ACIN1 ACTL6A ACTN3 ACTR6 ACVR2A ADAMTS12 ADGRF5 ADGRV1 ADNP AFF1 AGGF1 AHCY AIF1L AK6 AKAP4 AKAP5 ANK2 ANKRD11 ANKS3
APBB1 APC2 AQP1 ARHGAP6 ARHGEF39 ARID1A ARID2 ARID4A ARID4B ARL10 ARL2 ASH2L ATAD5 ATF7 ATG2A ATP6V1G2 ATRX ATXN7L3 AURKA AURKB BACH2 BAG5 BAP1 BCAM BCL11A
BCL7A BCLAF1 BICRA BIRC5 BORCS5 BPTF BRD2 BRD3 BRD7 BRD8 BRMS1 BRPF1 C19orf12 C1orf198 C2CD5 C9orf72 CACNA2D2 CADM4 CAMKMT CAMSAP1 CASP8AP2 CBX1 CBX2 CBX5 CCDC8
CCN2 CCT5 CDC6 CDCA2 CDCA3 CDCA7L CDH13 CDH2 CDH4 CDK11A CDK11B CDK12 CDK2AP1 CDKN2AIP CELF1 CELSR2 CENPF CENPS CEP89 CETN2 CFAP97 CFI CHAF1A CHAF1B CHAMP1
CHERP CIAO1 CIRBP CKAP2 CKS2 CLASRP COBLL1 COL11A1 COL18A1 COL22A1 COL5A2 COLEC12 CPEB4 CPNE1 CPSF2 CPSF6 CREB5 CRISPLD2 CST1 CSTF1 CSTF2T CT47A1 CTBP2 CWC25 CWF19L2
CX3CL1 CXXC5 DAG1 DAZAP1 DBN1 DCDC2 DDAH1 DEAF1 DEK DEPDC1B DGCR8 DLGAP5 DMGDH DNTT DNTTIP2 DOCK3 DOP1A DOT1L DPF3 DPP8 DRC10 DVL2 DYNC1LI1 ECE2 ECT2
EEF1AKMT2 EFNA5 EFNB3 EHMT2 EIF6 EML6 ENO1 ENO3 ENPP1 ENTR1 EPB41L2 EPB41L3 ESF1 ETFBKMT EZH2 FAAP100 FAM110C FAM171A2 FAM171B FAM193B FANCG FARP1 FBF1 FBXO45 FBXW8
FHOD3 FIBP FLYWCH1 FNBP4 FOXC2 FOXM1 FUS FZD4 G6PC3 GAB2 GALK1 GAMT GARRE1 GFOD2 GINS4 GIT1 GLDC GLI2 GLI3 GLIS3 GLT8D1 GON4L GPR143 GPX3 GREM1
GRK5 GRK6 GSTM2 HACL1 HAL HBEGF HDAC2 HEG1 HES1 HGH1 HHIPL2 HLA-DMB HMGN5 HNRNPA0 HNRNPA1 HNRNPH1 HNRNPH2 HNRNPL HNRNPUL1 HNRNPUL2 HOMER1 HOXA10 HOXA13 ICE1 IGF1R
IK IL1R1 IL32 INCENP ING3 ING4 IP6K1 IRGQ ITCH ITM2C JADE3 JAM3 JMY KANSL1 KANSL2 KATNB1 KAZN KBTBD11 KCNH7 KCP KCTD1 KCTD13 KCTD2 KDM6A KHDRBS3
KIF18A KIF18B KIF20A KIF20B KIF23 KIF5C KIRREL1 KIZ KLF12 KLHL26 KMT2A KMT2B KMT2C KMT2D KMT5A KMT5B KMT5C KPNA2 KRABD3 L1CAM LATS1 LCOR LEO1 LETM1 LIFR
LIN7A LMNB1 LMTK3 LRCH2 LRP6 LTF LUC7L3 MAD2L2 MAP3K1 MAP3K9 MAPRE1 MATR3 MBIP MDC1 MEAF6 MECOM MED1 MED25 MEGF9 MEST METRNL MGA MGME1 MIIP MINDY2
MIS18A MKI67 MLF2 MLLT1 MLLT3 MMP10 MMP9 MORC4 MOS MOXD1 MPP2 MSANTD4 MSL2 MYEF2 NBR1 NCOA5 NCOA6 NDC80 NDUFAF3 NECTIN2 NEO1 NEURL4 NFE2L3 NFYC NHSL2
NKAPD1 NKD2 NOL4 NOL4L NOL8 NOLC1 NONO NOVA1 NPAT NSD1 NSD2 NT5C3B NUCLEOLIN NUDT12 NUDT16L1 NUDT21 NUMA1 NUP210 NUSAP1 NXF2 NXN NXT1 OBSL1 OIP5 OTUD3
P3H2 P3H4 PAGR1 PAK4 PALB2 PAPPA2 PARD6B PATZ1 PAX1 PAX2 PAX8 PAXIP1 PCDHGA10 PCDHGC3 PCGF2 PCGF6 PCSK1N PDCD5 PDGFRB PDHA1 PDHB PEBP1 PELO PFAS PGAP2
PHB1 PHC1 PHF10 PHF13 PHF14 PHF20L1 PHF3 PHYHIPL PIMREG PLA2G15 PLA2G2D PLD3 PLEKHF1 PLEKHG2 PLEKHO1 PNISR PNN POLR2C POLR2G POLR2K POLR2L PPIL1 PPME1 PPP1CA PPP1CC
PPP1R13B PPP1R9A PRC1 PRDM11 PRDM16 PRF1 PRKCA PRKCE PRKCG PROM1 PRPF19 PRPF38A PRR3 PSIP1 PTBP2 PTPN13 PTPN22 PTPRB PTPRG PWWP2A PXYLP1 PYCR3 RAB11FIP2 RAB24 RAD18
RAD21 RAD51AP1 RALY RAMAC RANGAP1 RAPGEF3 RARA RBBP5 RBBP6 RBBP7 RBM10 RBM12B RBM14 RBM15B RBM19 RBM39 RBM4 RBM5 RBM6 RBM7 RBM8A RBSN RCOR1 RCOR3 RDH16
RECK RERE RFX7 RGMB RGS10 RHPN2 RMI1 RNF168 RNF2 RNF26 RNMT RNPS1 ROMO1 ROR2 RPRD1A RTL8C SAC3D1 SAP30 SAP30BP SARS2 SCAF8 SCML2 SEMA3F SETD1A SETD2
SETD5 SGF29 SGIP1 SGO1 SGO2 SH3GL2 SHISA2 SKA1 SKA2 SKA3 SKI SKIC8 SLC25A29 SLC33A2 SLC37A4 SLC39A8 SLC7A6OS SLC7A8 SLC8A1 SLIT2 SLU7 SMARCC1 SMARCD1 SMARCE1 SNRNP27
SNRNP40 SNRNP48 SNTA1 SOD3 SORCS1 SPC25 SPEN SPINDOC SPRED2 SREK1 SRRM2 SRSF12 SRSF3 SRSF4 SRSF5 SRSF6 SRSF9 STEAP2 STIM2 STK25 STK26 STK33 STXBP4 SUFU SUPT4H1
SUPT5H SUPT6H SUV39H1 TACC3 TADA3 TAF9B TARDBP TBCB TBCCD1 TCEAL2 TCL1B TFAP2B TFRC THAP11 THOC3 THRA TIA1 TIAL1 TIGD2 TMEM129 TMEM94 TMPO TMPPE TMT1B TNFAIP1
TNFSF10 TNXB TOMM40 TOP2A TOPBP1 TOX4 TPX2 TRA2B TRIM24 TRIM27 TSEN54 TSPAN9 TSPYL1 TTLL5 TUSC2 TXNL4A TYROBP TYW2 UBE2S UBL5 UBN2 UBP1 UBQLN3 UBTD2 UBTF
UIMC1 UNC45B UNK UQCC1 UQCC2 UQCRFS1 URI1 USF2 USP13 UTRN UVRAG VANGL2 VPS72 WASH6P WBP11 WDR45 WDR48 WDR5B WDR73 WDR82 WNK1 WTAP YTHDC1 ZBED4 ZBTB14
ZBTB35 ZBTB39 ZBTB44 ZBTB9 ZC3H13 ZC3H18 ZC3H8 ZCCHC10 ZCCHC2 ZCRB1 ZDBF2 ZEB1 ZFHX3 ZFHX4 ZHX1 ZHX3 ZIC2 ZIC5 ZKSCAN8 ZMYND8 ZNF213 ZNF24 ZNF250 ZNF292 ZNF324
ZNF326 ZNF341 ZNF346 ZNF362 ZNF384 ZNF423 ZNF451 ZNF507 ZNF568 ZNF581 ZNF600 ZNF608 ZNF639 ZNF652 ZNF687 ZNF689 ZNF724 ZNF746 ZNF777 ZSCAN21 ZSCAN26 ZSWIM9 ZZZ3
